Tnk2
Mus musculus, miEAA, NPInter mature

microRNAs (3):
mmu-miR-486a-5p, mmu-miR-324-5p, mmu-miR-6240
